Organism: Mus musculus
Source: Mouse Genome Informatics, Mammalian Phenotype annotations of single-gene genotypes

Genes whose perturbation gives this phenotype (2):
- Lcp1 (lymphocyte cytosolic protein 1): Lcp1<tm1Erjb>/Lcp1<tm1Erjb> PMID:12871642
- Tlr2 (toll-like receptor 2): Tlr2<tm1Kir>/Tlr2<tm1Kir> PMID:15546996

Phenotype: decreased interleukin-1 secretion
reduction in the production or release of a soluble factor produced by monocytes, macrophages and other cells, which activates T-lymphocytes and potentiates their response to mitogens or antigens
Identifier: MP:0008652
Synonyms: decreased epidermal cell derived thymocyte-activating factor secretion; decreased IL-1 secretion; decreased interleukin I secretion; decreased lymphocyte-activating factor secretion; decreased macrophage cell factor secretion; decreased T helper factor secretion
Parent terms: is a abnormal interleukin-1 secretion
